GO term: structural constituent of nuclear lamina
Species: Sus scrofa
Database: Gene Ontology annotations
Description: The action of a molecule that contributes to the structural integrity of nuclear lamina.
Identifier: GO:0160123
Parent terms: is a structural molecule activity
Aspect: molecular function
Evidence codes: IEA electronic annotation; ISS sequence or structural similarity

Genes annotated directly (2):
- LMNA (lamin A/C): enables, ISS
- LMNB1 (lamin B1): enables, IEA
